microRNA set: KRT15
Species: Homo sapiens
Database: miEAA, miRTarBase mature

microRNAs (1):
hsa-miR-340-3p
